# BL2761 (MED17)

Organism: Homo sapiens
Source: Harmonizome dataset NURSA Protein Complexes
Set type: protein complex
Association: protein-protein complex associations by identification of protein in complex recovered using IP-MS
Measurement: protein complex by immuno-precipitation followed by mass spectrometry

Genes (68):
DDX5, NAT10, AGAP1, NUMA1, MATR3, PTBP1, AMBRA1, TAF10, HSPA2, TUBB2A, HNRNPK, UBTF, CNOT3, GEN1, WTAP, RFC3, TRIP13, TOP2A, NOP56, AGAP3, RACGAP1, ACTG2, RIF1, PARP1, POLR1B,
WDR37, DNM2, PABIR1, PCBP1, PACS1, DDX17, NOLC1, ELOA, SMARCA5, TARDBP, POLR1C, KIF23, DKC1, EIF4A2, KLC3, TUBB4B, HSPA1B, MSH6, RFC2, PCBP3, EIF4A3, CLIP2, MKI67, TUBB, HSPA8,
FNBP4, HSP90AB1, HSPA6, HSPA5, POLDIP3, PKP3, PDHX, ACTG1, RFC4, TCOF1, TOP1, DDX3Y, HNRNPU, DDX52, DSP, CCT2, LMNA, PCBP2
